Organism: Schizosaccharomyces pombe
Source: PomBase single-locus phenotype annotations

Genes whose perturbation gives this phenotype (4):
- spo15 (mitotic and meiotic spindle pole body protein, gamma tubulin complex linker-related Spo15): spo15::ura4+ (disruption, Not assayed or wild type, microscopy) PMID:10639340
- cam1 (calmodulin): cam1-22,117 (amino_acid_mutation, Not assayed or wild type, microscopy) PMID:20833892
- spo4 (serine/threonine protein kinase (DDK family) Spo4): spo4-B4 (unknown, Not assayed or wild type, microscopy) PMID:8203159
- spo20 (phosphatidylinositol/phosphatidylcholine transfer protein Spo20): spo20-H6 (amino_acid_mutation, Not assayed or wild type, microscopy) PMID:15569158

Phenotype: abnormal spindle pole body morphology during meiosis II
A physical cellular phenotype in which the size, shape, or structure of the spindle pole body is abnormal during the second meiotic nuclear division.
Identifier: FYPO:0004608
Synonyms: abnormal SPB morphology during meiosis II; abnormal spindle pole body morphology during second meiotic nuclear division
Parent terms: is a abnormal spindle pole body morphology during meiotic cell cycle
